Organism: Gallus gallus
Source: Gene Ontology annotations
Aspect: cellular component
Further genes annotated only to more specific terms: 3811
Evidence codes: IBA biological aspect of ancestor; IDA direct assay; IEA electronic annotation; ISS sequence or structural similarity

Genes annotated directly (11):
- BVES (blood vessel epicardial substance): located in, IDA (part of epicardium; part of epithelium; part of tunica media of artery) PMID:11493530
- CD2AP (CD2 associated protein): is active in, IEA
- CLU (clusterin): colocalizes with, IEA
- ITGB1BP1 (integrin subunit beta 1 binding protein 1): is active in, IBA | located in, IEA
- NPHS2 (NPHS2, podocin): is active in, IEA
- NTN1 (netrin 1): located in, IDA PMID:16455951
- SLC9A3R1 (SLC9A3 regulator 1): located in, IEA; ISS
- SMPD2 (sphingomyelin phosphodiesterase 2): is active in, IBA
- SNORC (secondary ossification center associated regulator of chondrocyte maturation): is active in, IBA | located in, IEA
- THSD1 (thrombospondin type 1 domain containing 1): is active in, IBA
- TOMM20 (translocase of outer mitochondrial membrane 20): is active in, IEA

Genes annotated directly: located in, IEA (57):
ANK1, AP2S1, AXIN1, CD36, CDC42, CDH5, CHRNA2, CIB1, CLDN12, CORO1B, CTNNB1, DBN1, EFNA5, EXOC2, EXOC8, EZR, FBLIM1, FERMT1, FUT4, FYN, GAP43, INHBB, ITCH, ITGA3, KDR,
KRT18, KRT24, LOC121109863, LYVE1, MAGI1, MPP1, MSN, NID1, NOTCH1, NOX4, ORAI1, PECAM1, PHB2, PLEKHH2, PRKCE, PTPRC, RDX, SLC12A2, SLC12A5, SLC1A3, SLC24A3, SLC24A4, SLC2A13, SLITRK6, SMOC2,
STK26, SYNPO, TACR1, TACR3, TUBB3, UTRN, VANGL2

GO term: cell periphery
The broad region around and including the plasma membrane of a cell, encompassing the cell cortex (inside the cell), the plasma membrane, and any external encapsulating structures.
Identifier: GO:0071944
Parent terms: is a cellular anatomical structure
Child terms with annotated genes: plasma membrane (3785); cell cortex (217)
